Organism: Caenorhabditis elegans
Source: WormEnrichr library GO Biological Process 2018
Set type: genes annotated to a Gene Ontology biological process

Genes (96):
cgp-1, mrps-24, rpl-22, rpl-15, mrpl-24, snu-13, rps-5, ZK973.1, eef-2, mrpl-2, fars-1, mrpl-16, rpl-26, K10C3.5, mrpl-1, mter-4, mrpl-55, C50F4.12, mrps-6, eef-1A.1, mrps-18A, mrps-7, slfl-5, abce-1, glp-4,
tut-1, nars-1, hbs-1, sars-1, mrpl-23, mrps-16, mrpl-10, eef-1G, lars-1, lars-2, elpc-3, rpl-8, yars-1, mrpl-51, erfa-3, rpl-29, rpl-7A, rars-1, rsl-24D1, F57B9.3, iars-2, hars-1, Y48A6B.3, C39B5.6, rpl-31,
pelo-1, eftu-2, mrps-12, rpl-6, rpl-36, rplp-0, mrps-21, elpc-1, eif-2Bdelta, mrps-11, vars-1, rpl-9, rplp-1, drr-2, tars-1, C37C3.2, R74.7, rpl-17, F27D4.4, rps-20, rars-2, eif-3.F, utp-11, rpl-7, tufm-2,
mrps-17, mrps-15, mrpl-41, rpl-24, mtrf-1L, tufm-1, rpl-35A, efsc-1, eif-2beta, rps-14, rps-4, mrpl-47, rpsa-1, mrrf-1, rpl-10a, tsfm-1, rps-23, mrps-2, F49C12.11, mars-1, mrps-18B

Gene set: translation (GO:0006412)
